protein localization to axon
Homo sapiens, Gene Ontology annotations

A process in which a protein is transported to or maintained in a location within an axon.

Identifier: GO:0099612
Parent terms: is a intracellular protein localization
Child terms with annotated genes: protein localization to paranode region of axon (4); protein localization to juxtaparanode region of axon (4)
Aspect: biological process
Evidence codes: ISS sequence or structural similarity

Genes annotated directly (2):
- ANK3 (ankyrin 3): involved in, ISS
- PRICKLE2 (prickle planar cell polarity protein 2): involved in, ISS

Further genes annotated to more specific terms (6):
CNTN2, CNTNAP1, CNTNAP2, EPB41L3, MAL, UGT8
